Organism: Mus musculus
Source: miEAA, GO Annotations indirect mature

microRNAs (2):
mmu-miR-124-3p mmu-miR-7b-5p

microRNA set: selenocysteine incorporation (GO:0001514)
